microRNA set: 3'-5' exonuclease activity
Species: Homo sapiens
Database: miEAA, miRPathDB GO Molecular function mature

microRNAs (2):
hsa-miR-3146 hsa-miR-484
